Organism: Homo sapiens
Source: Probes & Drugs

Targets (4):
- ATM (ATM serine/threonine kinase): biochemical pActivity 4.95
- FTL (ferritin light chain): biochemical pActivity 4.6
- KMT2A (lysine methyltransferase 2A): biochemical pActivity 4.4
- MEN1 (menin 1): biochemical pActivity 4.4

Compound: PD096037
